Gene set: abnormal dorsal-ventral polarity of the somites
Species: Mus musculus (genes given as human orthologs)
Database: Harmonizome dataset MPO Gene-Phenotype Associations
Description: anomalous development or formation of the pattern of somites along the axis that runs from the front (ventral) to the back (dorsal) surface of the body (Mammalian Phenotype Ontology, MP_0005223)
Link: http://www.informatics.jax.org/searches/Phat.cgi?id=MP:0005223
Set type: phenotype
Association: gene-phenotype associations from phenotyping studies of knockout mice
Measurement: association by various assays depending on phenotype

Genes (11):
EFNB2, HES7, LFNG, LRP6, MED12, MIB1, NRARP, POFUT1, PSEN1, PXN, TBX18
